GO term: 3-methyl-2-oxobutanoate hydroxymethyltransferase activity
Species: Dictyostelium discoideum
Database: Gene Ontology annotations
Description: Catalysis of the reaction: 5,10-methylenetetrahydrofolate + 3-methyl-2-oxobutanoate = tetrahydrofolate + 2-dehydropantoate.
Identifier: GO:0003864
Parent terms: is a hydroxymethyl-, formyl- and related transferase activity
Aspect: molecular function
Evidence codes: IBA biological aspect of ancestor; IEA electronic annotation; ISS sequence or structural similarity

Genes annotated directly (1):
- DDB_G0286637 (2-dehydropantoate 2-reductase): enables, IEA; ISS; IBA
